Gene set: USF2_MEL cell line_mm9_2
Species: Mus musculus (genes given as human orthologs)
Database: Harmonizome dataset ENCODE Transcription Factor Binding Site Profiles
Set type: transcription factor binding site profile
Association: gene-transcription factor binding site profile associations by binding of transcription factor near transcription start site of gene in cell line
Measurement: transcription factor DNA-binding by ChIP-seq

Genes (729):
MTHFR, SLC25A44, VPS41, MORC2, TDRP, ATP6V1A, SEMA6B, BLOC1S3, NUDCD3, STMN1, RNFT2, UBAP2, AP1S2, VPS8, GABARAP, WDR62, BRD2, AKAP11, ATP6V0E1, LAMTOR5, ADISSP, THAP6, H3C3, VPS11, DNAJC16,
DNAAF19, SELPLG, NAGPA, CIB1, RAB5A, NME6, TMEM126B, MFSD1, ZNF318, LNPK, ORC4, LMNB1, ABHD17B, ABCG4, AKAP10, SGO1, CPEB2, IMP4, SCYL1, MBTD1, ANKRD16, YAF2, CTDP1, DNAJC8, PPP3R1,
ARFGEF2, RPS28, RETREG2, HBQ1, PPP1R27, WASHC4, ATXN3, ATP6V0D1, ATP5MC1, CCNH, ST6GALNAC3, CD164, MCCC1, DDIT3, SKAP2, SEC62, ST3GAL5, RALBP1, PRPF39, NAA40, FDX2, CFL1, EIF4A1, RNF181, MIEF2,
CACUL1, COMMD8, EAF2, ATP6V1F, KLHL22, FOXM1, C12orf43, MFF, DIP2B, QSOX2, PSME3IP1, PRRC2C, NEK2, PYCR2, RRN3, GLMP, GNA13, FBXO33, TBC1D13, MTCH1, CHEK2, TMEM82, PIGP, WDR81, GID4,
PCGF2, SNX32, BTBD7, SNORD104, VMA22, SMNDC1, USP32, DDX5, PHF20, SIK3, BAX, TUBB, LATS2, GRN, GTF2A1, DVL2, ALDH3A2, ARHGAP12, MTTP, COQ4, RSPRY1, BBC3, TNRC6C, TMEM192, MLX,
TBCCD1, ZPBP, GET3, CTSA, CHIT1, DENND6A, ATPAF2, MRPL41, RANBP2, ADAM10, TMEM186, SIRT1, PSEN2, LAMTOR1, ALDH6A1, OTUD3, TRMT1, VPS26A, XRRA1, CLN3, BPTF, INTS6, FLCN, DHX35, VAC14,
OGFOD2, PET117, IRS2, PDCD6IP, HMOX1, THUMPD2, MTFP1, PIP4P1, EIF2S1, NACC1, MRPL36, KHSRP, HMGN1, PTPRS, B3GALT6, CRLF2, MFSD11, RUFY1, ARHGAP25, GIGYF2, HMGCL, TOGARAM1, ANXA6, APOBR, TDRD9,
SNRPA, SCAPER, ARMC9, KBTBD2, RBM15, CEP63, USP28, SARS1, HELQ, TOP3A, CCNYL1, AMDHD2, HPS1, TNPO2, KAT14, ACOX1, TMPPE, ESPL1, TOM1, MAX, TRAPPC6A, HBE1, UBXN6, SLC25A32, CLCN7,
RAB20, SPRED1, SLC26A2, ZNF207, TCEAL8, SNX20, SCAMP3, HEXA, HAGH, TRAPPC8, CREBRF, PIAS4, SUMO3, BLOC1S1, MAP2K2, MBD6, STT3A, UTP18, LRRC39, TASP1, PNPLA7, ALKBH7, PYCR3, AARS1, SHPK,
SPRYD4, TEC, CNPPD1, VPS50, NAGLU, ATP6V1D, CC2D1B, WBP2, DHPS, SLC35A5, ATG10, MED28, GNPTG, RAB21, ARHGAP15, EIF5A, COMTD1, UBN1, DDX39B, CCDC22, EME1, RBM15B, DEPDC1B, ZBTB40, UBE2Q1,
AFG1L, KHDRBS1, DNAJB9, PIAS2, CHAF1A, FADS1, COA7, HACL2, ANKRD10, CSTB, SNX8, CENPC, VPS26C, NATD1, FBXO25, FAABTP, TUBB3, UROS, DCPH1, DDT, EGR2, NSMCE2, DRC3, LSM4, FAM50A,
SEC23IP, PICALM, ATP6V0B, HNRNPM, SMYD4, SYT14, MARF1, TMEM185B, PITX3, NUCLEOLIN, STARD4, MAP4K3, KLC4, RHEBL1, C2orf42, RBM19, YBX1, TBCEL, SPNS1, ATG3, HLA-DMA, OSBPL1A, COMMD4, UBE4B, LDB1,
SNN, AFF4, GNPDA1, DNAJB11, SNORA21, DERL1, PRELID1, PLEKHB1, MMS19, CHCHD3, MARCHF8, SEC11C, SERAC1, EIF4E, PARD6A, EIF5A2, HNRNPH2, GYG1, GGA2, UBXN1, STX6, UBE2B, ZNF292, WWP2, QTRT1,
ARHGAP45, TTC3, TPP1, MCCC2, SLC20A1, TRMT10A, FEN1, TBL1XR1, IMMT, SLMAP, ALDH2, PRSS41, TSR3, RTF2, SLC5A6, SLC43A1, RABEP1, NR3C2, MAPRE1, DNPH1, DDX19B, MCM2, ORAI2, GDPGP1, PTBP1,
GSKIP, PHF20L1, RAD51B, DPM2, SLC33A1, EFTUD2, TRAPPC2L, SMC3, CTSB, ACD, OGDHL, SLC49A4, AP5Z1, DYRK1A, CTNNA3, SLC36A1, PCM1, SAE1, RPP38, PRKCSH, FLII, LEMD2, SOCS5, POLH, OXT,
SDE2, DCAF13, GPSM2, PER1, RAD50, EML4, TNPO1, TEX10, RHNO1, GPATCH3, DOHH, UBTD1, MIR5100, SCLY, NFX1, SACK1G, GBA1, B3GNT9, SRSF3, DCTN4, TSLIG1, DEPDC1, INSIG1, HPS3, GPX1,
GLB1, WEE1, KANSL1L, PDXK, CPT1A, HSPBAP1, TTC21A, HAPSTR1, TMEM131, CDK20, UTP20, CTNS, NDEL1, TSC1, WDR19, EEF2, BRDT, TRPM7, GPT, XPO5, LAMTOR4, IL3RA, KLHL28, IL1R2, AP2M1,
PRMT3, CDK4, DOLK, KDM6A, MIR484, RCAN1, GALT, LIPE, SHMT1, MCRIP1, TTC7A, HOGA1, RPL23, DLEU2, APEX1, TRMO, NUP50, THRAP3, RAB3IL1, GTF2H5, TNK2, FMR1, CLNS1A, GNS, SC5D,
SH3PXD2B, NPTN, HDAC5, MRPL2, TOP1MT, SLF2, UTY, CALR, OTUD1, BMP2K, TCN2, PTPDC1, RUNX1, RPL19, XTBD1, MED13, SORD, PAK1IP1, MYL12A, GFOD2, METAP1D, UBXN4, SPCS2, MBD5, MIEN1,
DLG1, SUPT16H, KIAA0513, RINT1, COPS7A, TEN1, ATP5IF1, ZBED6, ILF3, PCED1A, ATRAID, CUL3, GOLGB1, AGT, RIMOC1, STK4, FBXO10, ATF6B, MIR148A, GLYR1, SGTA, FUBP3, LONP1, FAHD1, TUG1,
TEF, RNASEK, PEPD, RMC1, ATG2B, GALNS, TBC1D5, BCCIP, RIC1, SELENOW, TTLL11, C9orf85, HECTD3, NAPA, PBXIP1, PIP4K2C, DPP7, SPPL3, CCDC167, CLCN6, CYTH3, LZTFL1, GNB2, VPS16, TMEM147,
GAA, YOD1, PIP5K1A, PI4K2A, VAPA, RAB24, LACTB2, SDF4, FAM174C, ANAPC13, MAFG, SERF2, ZFYVE26, SELENOH, CTSD, ACTMAP, AGTRAP, ZNF507, EPG5, SLC35F6, BRAT1, CACNA1F, GLRX2, HOOK2, NMNAT3,
ATIC, PMM2, STX4, TRIM25, ASPSCR1, SLC37A3, GCAT, VDAC2, ARSA, OSGEP, KHK, LRTOMT, CIPC, KAT5, RCHY1, COMMD9, SUPV3L1, POP7, ANKRD13A, DDX39A, TMC6, NUP188, TNFAIP3, SUMF1, RAD9A,
HIVEP1, FOXRED2, SOCS2, NDUFA7, SYNRG, CUTA, TRIM45, RAB11FIP1, EIF4B, MCOLN1, HSCB, NEURL3, DUSP7, GTF2H1, NMT2, ZFP62, TMEM258, TOPORS, ATG14, NEU1, UBAP2L, RPUSD4, FBH1, ATOSA, B3GAT3,
INTU, TBL2, RAB31, ZZZ3, ACSF2, LTAP1, TMEM40, IP6K1, ODAD3, SLC16A13, TRIR, PRPF3, MRPS18C, CEP95, PDP2, CUL5, RPA1, CLEC10A, UROD, TBK1, TXLNG, RCBTB1, MTDH, ATF4, YTHDF1,
GLA, ATP6V1H, ATP6V1C1, TP53INP1, NUDT9, RNF185, PMF1, RAB3GAP2, HCFC2, TRUB2, SLC12A7, HPS5, GIT2, WDSUB1, MRPL23, SLC61A1, OSER1, SLC35E3, RRAGC, SPRING1, RARA, GTF2F1, ZNF512, DUSP1, SLC25A46,
TAF6L, C8orf76, LIN52, TOM1L2, IDUA, SIRAL1, PSMD11, DNASE2, UVRAG, ATP13A3, VPS33A, DNAJC13, ZBTB24, QTGAL, MYDGF, RALB, ARPC5, ARL2, HERPUD2, OSBPL8, MICU1, IGF2R, MEGF9, NRBF2, NAA50,
BCAS2, DAZAP2, SELENBP1, EXOC1, PTEN, TDG, CEP162, TMC8, PPT1, ZNF367, MPV17, RELB, FAF1, NRDC, AMMECR1L, SRSF2, ALG1, HACD3, SMCR8, ALDH1L2, CETN3, ANKRD12, ASXL2, CATSPERD, GORASP1,
PDCD2L, FIG4, SLC38A7, CFDP1, IFI27L1, PHC3, RMND1, RBBP4, EIF4G1, SLC17A9, USP31, ZC3H11A, AHCYL2, MRPL27, CIART, HMGN2, NFATC3, EHMT2, NOM1, YPEL5, TBC1D24, CPEB4, SSR1, LAMP1, NEURL2,
YBX2, PPP2R5C, WASHC5, ANLN
